# thymus development

Organism: Macaca mulatta
Source: Gene Ontology annotations
Aspect: biological process
Evidence codes: IEA electronic annotation; ISS sequence or structural similarity

The process whose specific outcome is the progression of the thymus over time, from its formation to the mature structure. The thymus is a symmetric bi-lobed organ involved primarily in the differentiation of immature to mature T cells, with unique vascular, nervous, epithelial, and lymphoid cell components.

Genes annotated directly (2):
- FADD (Fas associated via death domain): involved in, IEA; ISS
- RIPK3 (receptor interacting serine/threonine kinase 3): involved in, ISS

Genes annotated directly: involved in, IEA (7):
EPHB3, FGF10, FOXE1, HAND2, HES1, SHH, ZBTB1

Further genes annotated to more specific terms (2):
AIRE, FOXN1

Identifier: GO:0048538
Parent terms: is a hematopoietic or lymphoid organ development; is a gland development
Child terms with annotated genes: thymus epithelium morphogenesis (2)
